# NEUROD2 (neuronal differentiation 2)

Organism: Homo sapiens
Source: ChEA3 tissue library, colon
Content: genes co-expressed with the factor in samples of this tissue

Co-expressed genes (300):
AC006509.7, APOBEC3D, PPM1N, ZNF397, LRTM1, GABBR2, CNKSR2, GAPDHP63, MED31, SNAP23P1, GDPGP1, PCDHB1, RP11-154D6.2, RP5-878I13.1, TPM3P1, NKX3-1, GAPDHP2, DPP3, RP11-113I24.1, TMX2-CTNND1, NUDT6, RP11-16L9.1, GAPDHP40, KRT84, NDUFB4P1,
RNF181, CH507-42P11.1, SINHCAFP3, NUDT8, IGKV1-12, ANXA2P2, MRPL32, RIC8B, LRRC4C, LTC4S, IL9R, SMIM22, AC096664.1, ZBTB49, DHRS7B, RNF121, RP5-862P8.3, IL31RA, TTC39C, PCDHA5, RPL7P59, CLVS1, UQCR10, MIXL1, CD47,
U2AF1, LRRC47, KRT8P34, LRPAP1, VRK3, TMA16, KRT8P43, NCBP2AS2, IKBKB, RP11-567M21.3, GSTP1, EFNA4, CIBAR1P2, THAP7, TMEM25, SLC4A1APP1, NDUFC1, TOR1A, CSTF1, IGKV1-33, HSP90AB3P, SENP8, ANKRD39, SMUG1, TMEM126A,
MAIP1, IFI27L2, AGTRAP, LYPD4, HEATR3, MED30, FKBP7, MTCO1P15, TMED9, C11orf52, ZMAT5, WDR20, KRT18P31, METTL25, PABPN1, SYT14, IGKV1-9, SUMF1, POLR2L, DYNLT2B, TIMM10B, RPSAP48, HSD17B10, IER3IP1, KRT8P7,
MRPS18C, LEMD3, SPSB1, PIP5KL1, UBE2N, C8orf88, PDCL, OCIAD2, MTCO2P12, IMP3, RPL36AL, ING2, C19orf25, LRRC37A5P, COX7A2, NOG, YWHAZP4, NTNG1, RP4-775C13.1, RWDD3, AGK, KRT18P14, COX16, BOLA2B, PRR34,
AC009967.3, MESD, RPS15AP6, PHB1P10, CHMP2B, C5orf15, TZMP1, HGH1, MANBAL, ESPNP, CNFN, GOT2, DDX43, SPATC1L, SLC66A3, RPL7AP66, RP11-111K18.1, CRBN, ARV1, TFF3, RP11-290L1.4, DNAJA1P3, KRT8P46, MT3, TMEM35B,
CCDC170, IGFALS, TBL2, SIGLEC11, KIAA0513, SPDEF, RWDD2A, TRAF6P1, TPT1P2, ABHD14A, NOXO1, WDR48, MSS51, SNAPC5, AAMP, WIPF3, ATP5PO, ZSWIM4, GOLGA2P10, RP11-439L8.2, BCDIN3D, SPTSSA, CIB1, SHPK, PPIB,
POGLUT1, HIC1, DCTPP1, ABRAXAS2, CKLF, SLC35E4, FAAH, RP11-1021N1.1, C15orf61, CMB9-22P13.1, SIK3, HINT2, TEFM, FKBP1C, IGHMBP2, ZDHHC4, SDF2L1, SWSAP1, GALK1, AP000687.1, DNASE1, KRT18P34, TYROBP, LSM2, MRPS6,
PRRT3, NAP1L6P, CFAP68, AIG1, HSD17B1, HSPA8P5, PSMG2, DYNLT3, BTBD9, DHRS7, NPAT, DEDD, ATP6V1G1, NICOL1, RAB7B, CDNF, THY1, PRMT7, POLE4, CWC15, IL32, IGKV6D-21, CTB-134H23.3, DNASE2, ANAPC11,
WDFY1, ACTL10, RAB19, YBX1P1, UBA3, NALF1, ABI3, MYL12B, CTSC, SHLD3, XYLT2, CASP9, DPH6, CCDC34, KRTCAP2, ANP32BP1, RP11-266I3.1, ACOX3, RP11-25H11.1, AC091633.2, HTATSF1P1, PSMB5, ZNF209P, PDCD2L, NPM1P39,
ZNF273, ACBD3, GLRX3, TAF1B, CNGA1, MED10, GAPDHP70, GJD2, GOSR1, NDUFB2, TSLIG2, CNNM2, RNASEL, LGMN, SLC6A16, NMNAT1, SDR39U1, BCKDHA, CTDSPL2, BLNK, HAGH, HMGN5, RP3-417G15.1, EPDR1, PIP4P2,
CTA-351J1.1, DHRSX, PCSK1N, CDC123, XYLB, HMGB1P48, ATP6V1F, MGST2, XXBAC-BPG181M17.5, ZNF596, SNRPF, PLA2G10, LHPP, PARS2, ERG28, CXorf38, RP11-92K2.2, TRBV2, SELENOM, VPS33B, ADPGK, CLEC16A, CLYBL, ENO4, PTGER2
